Organism: Homo sapiens
Source: Harmonizome dataset GlyGen Glycosylated Proteins
Set type: glycan
Association: protein-ligand (chemical) associations curated from protein association studies
Measurement: association by literature curation

Genes (62):
- COMP (cartilage oligomeric matrix protein)
- STC2 (stanniocalcin 2)
- IGHG1 (immunoglobulin heavy constant gamma 1 (G1m marker))
- CELSR1 (cadherin EGF LAG seven-pass G-type receptor 1)
- MMP1 (matrix metallopeptidase 1)
- PLOD2 (procollagen-lysine,2-oxoglutarate 5-dioxygenase 2)
- POSTN (periostin)
- MSLN (mesothelin)
- DSG2 (desmoglein 2)
- PTGFRN (prostaglandin F2 receptor inhibitor)
- KRT8 (keratin 8)
- CD59 (CD59 molecule (CD59 blood group))
- COL14A1 (collagen type XIV alpha 1 chain)
- CDH5 (cadherin 5)
- THBS1 (thrombospondin 1)
- OLFML3 (olfactomedin like 3)
- IGHD (immunoglobulin heavy constant delta)
- CLU (clusterin)
- LAMA4 (laminin subunit alpha 4)
- IGHE (immunoglobulin heavy constant epsilon)
- CTSF (cathepsin F)
- A2M (alpha-2-macroglobulin)
- LGALS3BP (galectin 3 binding protein)
- PPT1 (palmitoyl-protein thioesterase 1)
- ASPN (asporin)
- AZGP1 (alpha-2-glycoprotein 1, zinc-binding)
- FMOD (fibromodulin)
- HEXA (hexosaminidase subunit alpha)
- PTGDS (prostaglandin D2 synthase)
- ACE2 (angiotensin converting enzyme 2)
- PSAP (prosaposin)
- SMARCAL1 (SNF2 related chromatin remodeling annealing helicase 1)
- IGHG2 (immunoglobulin heavy constant gamma 2 (G2m marker))
- KLK3 (kallikrein related peptidase 3)
- IGHG4 (immunoglobulin heavy constant gamma 4 (G4m marker))
- NPNT (nephronectin)
- KNG1 (kininogen 1)
- THPO (thrombopoietin)
- MATN4 (matrilin 4)
- ECM1 (extracellular matrix protein 1)
- WFDC2 (WAP four-disulfide core domain 2)
- IGHG3 (immunoglobulin heavy constant gamma 3 (G3m marker))
- COL12A1 (collagen type XII alpha 1 chain)
- BGN (biglycan)
- PIGR (polymeric immunoglobulin receptor)
- PLBD1 (phospholipase B domain containing 1)
- IGHA2 (immunoglobulin heavy constant alpha 2 (A2m marker))
- LTF (lactotransferrin)
- CALU (calumenin)
- IGHM (immunoglobulin heavy constant mu)
- LUM (lumican)
- PROM1 (prominin 1)
- ITIH4 (inter-alpha-trypsin inhibitor heavy chain 4)
- JCHAIN (joining chain of multimeric IgA and IgM)
- TIMP1 (TIMP metallopeptidase inhibitor 1)
- DCN (decorin)
- EPO (erythropoietin)
- FN1 (fibronectin 1)
- PAEP (progestagen associated endometrial protein)
- SULF1 (sulfatase 1)
- LAMP2 (lysosome associated membrane protein 2)
- PLAT (plasminogen activator, tissue type)

Gene list: G72667IM
Link: https://glygen.org/glycan/G72667IM
